guanine nucleotide transmembrane transport
Arabidopsis thaliana, Gene Ontology annotations

The process in which a guanyl nucleotide is transported across a membrane.

Identifier: GO:1903790
Synonyms: guanyl nucleotide transmembrane transport
Parent terms: is a guanine nucleotide transport; is a purine-containing compound transmembrane transport; is a nucleotide transmembrane transport
Aspect: biological process
Evidence codes: IMP mutant phenotype

Genes annotated directly (1):
- AZG2 (Xanthine/uracil permease family protein): involved in, IMP PMID:19121308
